# Crcp

Organism: Mus musculus
Source: miEAA, NPInter mature

microRNAs (10):
- mmu-miR-1199-5p
- mmu-miR-132-3p
- mmu-miR-138-5p
- mmu-miR-212-3p
- mmu-miR-24-1-5p
- mmu-miR-24-2-5p
- mmu-miR-338-3p
- mmu-miR-340-3p
- mmu-miR-532-3p
- mmu-miR-6240
